Organism: Danio rerio
Source: Alliance of Genome Resources disease annotations
Evidence codes: IEA electronic annotation

Associated genes (1):
- pex3 (peroxisomal biogenesis factor 3): implicated via orthology, IEA based on PEX3 (Hsa), Pex3 (Dme)

Disease: peroxisome biogenesis disorder 10A
A Zellweger syndrome that has material basis in homozygous mutation in the PEX3 gene on chromosome 6q24.
Identifier: DOID:0080484
Synonyms: PBD10A; peroxisome biogenesis disorder 10A (Zellweger)
Parent terms: is a peroxisomal biogenesis disorder; is a Zellweger syndrome
